# cellular response to raffinose

Organism: Macaca mulatta
Source: Gene Ontology annotations
Aspect: biological process
Evidence codes: IEA electronic annotation

Any process that results in a change in state or activity of a cell (in terms of movement, secretion, enzyme production, gene expression, etc.) as a result of a raffinose stimulus.

Genes annotated directly (1):
- ZFP36L1 (ZFP36 ring finger protein like 1): involved in, IEA

Identifier: GO:0097403
Parent terms: is a cellular response to carbohydrate stimulus; is a response to raffinose
